Compound: PD085982
Species: Homo sapiens
Database: Probes & Drugs

Targets (21):
- ALK (ALK receptor tyrosine kinase): biochemical pActivity 5.8
- AURKB (aurora kinase B): biochemical pActivity 5.9
- CHEK2 (checkpoint kinase 2): biochemical pActivity 7.7
- CSNK1D (casein kinase 1 delta): biochemical pActivity 6.4
- DYRK1A (dual specificity tyrosine phosphorylation regulated kinase 1A): biochemical pActivity 6.1
- EPHA2 (EPH receptor A2): biochemical pActivity 5.1
- FGFR1 (fibroblast growth factor receptor 1): biochemical pActivity 5.7
- FGFR3 (fibroblast growth factor receptor 3): biochemical pActivity 6.3
- FLT1 (fms related receptor tyrosine kinase 1): biochemical pActivity 7.3
- FLT3 (fms related receptor tyrosine kinase 3): biochemical pActivity 6.3
- INSR (insulin receptor): biochemical pActivity 5.3
- IRAK4 (interleukin 1 receptor associated kinase 4): biochemical pActivity 6.4
- ITK (IL2 inducible T cell kinase): biochemical pActivity 8.4; cellular pActivity 6.52
- KDR (kinase insert domain receptor): biochemical pActivity 6.0
- KIT (KIT proto-oncogene, receptor tyrosine kinase): biochemical pActivity 6.0
- LCK (LCK proto-oncogene, Src family tyrosine kinase): biochemical pActivity 5.9
- NTRK1 (neurotrophic receptor tyrosine kinase 1): biochemical pActivity 5.4
- PLK1 (polo like kinase 1): biochemical pActivity 5.4
- PRKCG (protein kinase C gamma): biochemical pActivity 5.6
- RPS6KA3 (ribosomal protein S6 kinase A3): biochemical pActivity 6.0
- SRC (SRC proto-oncogene, non-receptor tyrosine kinase): biochemical pActivity 6.1
